MP_INCREASED_THYMOCYTE_APOPTOSIS
Mus musculus, MSigDB 2026.2.Mm, Mammalian Phenotype Ontology

increase in the number of immature T cells located in the thymus that are undergoing programmed cell death

Exact source: MP:0009541

Members (28):
- Bcl11b (B cell leukemia/lymphoma 11B)
- Birc6 (baculoviral IAP repeat-containing 6)
- Braf (B-Raf proto-oncogene, serine/threonine kinase)
- Cops6 (COP9 signalosome subunit 6)
- Cyrib (CYFIP related Rac1 interactor B)
- Dnmt3b (DNA methyltransferase 3B)
- Faim (Fas apoptotic inhibitory molecule)
- Il15ra (interleukin 15 receptor, alpha chain)
- Ing1 (inhibitor of growth family, member 1)
- Lrrc8a (leucine rich repeat containing 8A VRAC subunit A)
- Nhej1 (non-homologous end joining factor 1)
- Pnp (purine-nucleoside phosphorylase)
- Pole3 (polymerase (DNA directed), epsilon 3 (p17 subunit))
- Rap1gds1 (RAP1, GTP-GDP dissociation stimulator 1)
- Ripk1 (receptor (TNFRSF)-interacting serine-threonine kinase 1)
- Rnf8 (ring finger protein 8)
- Rorc (RAR-related orphan receptor gamma)
- Rps27l (ribosomal protein S27-like)
- Runx1 (runt related transcription factor 1)
- St14 (suppression of tumorigenicity 14 (colon carcinoma))
- Stat3 (signal transducer and activator of transcription 3)
- Stub1 (STIP1 homology and U-Box containing protein 1)
- Tle4 (transducin-like enhancer of split 4)
- Traf2 (TNF receptor-associated factor 2)
- Trp53 (transformation related protein 53)
- Trp73 (transformation related protein 73)
- Twsg1 (twisted gastrulation BMP signaling modulator 1)
- Usp4 (ubiquitin specific peptidase 4)
